Carcinoma testes
Homo sapiens, DisGeNET, all sources

UMLS: C0677483
Class: Neoplastic Process

Score 0.1 to 0.3 (1):
- MIR3659HG (MIR3659 host gene)

Score below 0.1, mostly text-mined (10):
NR0B1, BCL2, DDX1, ABCB1, SLC5A5, STAR, TP53, TBC1D9, SMUG1, NANOG
